Transcription factor: ZFP69B (ZFP69 zinc finger protein B)
Species: Homo sapiens
Database: ChEA3 tissue library, liver
Content: genes co-expressed with the factor in samples of this tissue

Co-expressed genes (300):
MAP4, RBM12, KITLG, DNAJC18, RTL6, RGS20, CBX1, LRRC59, AP3B1, CAMKK1, DZIP1, GNA12, FHOD1, ABCC1, NSF, SOCS5, MKRN2, ACTR1A, ZFR, MINAR1, SUSD5, RPL18AP7, CBARP, HOXA2, GTF3C4,
SIX1, ITGA2, RP11-73M18.2, CNTNAP1, TMEM237, PURG, HOXB5, ABC13-47488600E17.1, NCR3LG1, GTF2F1, MTCL3, EIF4H, TMEM240, DPF1, ABCF2, CHPF2, SIX4, FZD7, SCRN1, OLFML2A, CTXN1, YWHAG, HACD1, INA, DNAI3,
ANKRD34A, HRH1, MTHFD1L, UTP20, SPATA32, AC108463.2, MAMDC2, GJA3, MEIS3P1, CLIP2, NXPE3, EML1, PALLD, POPDC1, FZD6, SYDE1, ZNF48, PIANP, POP1, NACAD, EPHB2, MAPRE1, ZNF35, EIF4G2, FOXD1,
TWIST2, GLI2, CAMSAP1, FKBP9, POLR3D, CHN1, ZNF416, HUS1B, TSLIG3A, WDR47, ZNF106, COPG2, CDC73, SACS, FAM131B, YKT6, RAB23, SYNC, ULBP3, FKBP14, FAM171A2, PARVA, B4GALT2, DBN1, EYA4,
CSNK2A2, RP11-178C3.8, CALU, TFCP2, LIMK1, KIRREL1, GJC1, SEPTIN2, GJC2, ADAM9, FRMD6, DHX33, RP11-758N13.3, NCS1, ACTN1, FOXF1, GZF1, SPRED3, NEPNP, LUZP1, NOLC1, CSDC2, HMGA2, CTC-281F24.5, SLC7A1,
ALDH1L2, FHL3, CNPY4, SHC3, RP11-46A10.6, KCNH1, FZD2, CCDC136, SH2D5, DCTN1, PXDN, ARMC9, NUCLEOLIN, PFN2, RPGRIP1L, SEPTIN11, CSDE1, ADGRB2, SNPH, USP22, SYT11, AL034550.1, PCDHGA11, SLC4A7, UBE2Z,
ZNF425, PALM2AKAP2, ANO4, CORO2B, GLT8D2, GALNT5, LTBP1, YWHAQ, FOXL1, GSDME, ABL1, GDF11, CSPG4, GPSM1, SMARCAL1, WWTR1, FOXO3B, ARMCX2, NRK, ANKRD52, ZNF81, CENPO, LSM12P1, REEP2, SPRTN,
RP11-111F5.2, CUL2, AC090094.1, KPNB1, IFT56, CPT1C, DYNC1H1, TRIO, KCTD10, AFAP1, IKBKE, QRFP, EDIL3, DBIL5P, HDLBP, TP53BP1, RGMB, TUBB3, CEND1, IL12A, NIBAN2, ENAH, TRHDE, MICAL2, DIRAS1,
FGF2, NES, XPOT, FLNA, EXOC6B, GPRIN1, NAA25, AP2B1, SYNCRIP, PKM, ULBP1, SMAD3, NALF1, TCEAL7, E2F7, VOPP1, PPM1AP1, DDX20, RP11-927P21.7, LPAR1, TTL, CAVIN4, ANKRD13B, UBTD1, P3H1,
BFAR, TMEM185B, ZBED4, MAP1A, GSPT1, STC2, TPM2, SLC1A5, RP11-989E6.13, XXYLT1, CCNJ, GPR161, CEP89, TRAM2, CEP170, COL12A1, UBFD1, PYGO1, TRIM32, SLC35E4, RPSAP44, GARS1, EPB41L2, ATP7A, PTPN14,
HDAC2, RP11-404P21.8, IFT52, FBXO30, SMIM43, KIAA0753, TVP23C-CDRT4, ZNF469, PSMD2, TRIM62, LTBP2, TIMP2, VTI1A, TPM4, XRCC6, ZBTB2, CTHRC1, URB2, C4orf46, DSE, EPRS1, IPO7, RP11-216L13.21, STK32C, CLIC4,
FKBP1A, AC098614.2, NAT14, RPSA, PCDHGB3, COG5, SZRD1, ARHGAP23, RP11-366M4.11, GPR3, PLIN3, IKBIP, DESI2, TAF5, CAMSAP2, SCARA3, POLR3A, CCT6A, PRR35, LRP11, AL022397.1, CKAP4, SLC20A1, NCDN, TMEM35A
